Disease: GM1 gangliosidosis
Species: Xenopus laevis
Database: Alliance of Genome Resources disease annotations
Description: A gangliosidosis that is characterized by progressive destruction of nerve cells in the brain and spinal cord and that has material basis in mutations in the gene encoding beta-galactosidase-1 (GLB1) resulting in build up of GM1 ganglioside.
Identifier: DOID:3322
Synonyms: Beta-Galactosidase-1 (GLB1) Deficiency; beta galactosidase 1 deficiency; Beta Galactosidase 1 Deficiency Disease; beta Galactosidase Deficiency; Beta Galactosidosis; Deficiencies, GLB1
Parent terms: is a gangliosidosis
Child terms with annotated genes: GM1 gangliosidosis type 3 (1); GM1 gangliosidosis type 2 (1); GM1 gangliosidosis type 1 (1)
Evidence codes: IEA electronic annotation

Associated genes (1):
- glb1.L (galactosidase beta 1 L homeolog): implicated via orthology, IEA based on GLB1 (Hsa)
